# KL

Organism: Homo sapiens
Source: miEAA, miRTarBase mature

microRNAs (4):
hsa-miR-10b-5p, hsa-miR-199a-5p, hsa-miR-3163, hsa-miR-335-5p
